# BBX (BBX high mobility group box domain containing)

Organism: Homo sapiens
Source: ChEA3 tissue library, liver
Content: genes co-expressed with the factor in samples of this tissue

Co-expressed genes (300):
TASOR, FER, TNPO1, DNAJC13, CSDE1, DYNC2H1, ZNF148, ANKIB1, DNM1L, KIF5B, CAND1, KDM5A, RSF1, NEDD1, TEX10, VPS35, MATR3, PPP1R12A, UBXN7, PRKCI, COG5, SENP1, RP11-382A20.3, ZFR, MTMR2,
ZNF286A, ERBIN, RC3H2, STAG1, SMARCA5, ATRX, DPP8, CBL, TP53BP1, CEP97, TRIP12, TAF2, NIN, MIB1, TCF12, REST, PPP1CB, POLR2M, NUDT21, CEP295, XRN2, ADAM17, SMCHD1, G3BP2, HACE1,
ADAM10, GMPS, MIS18BP1, TOPBP1, NSD3, USP37, PDS5B, RB1, GPD2, EIF4G2, PRKD3, CPSF2, YEATS2, ZMYM4, RLIM, FOCAD, WAPL, DDHD2, AHCTF1, CAPRIN1, NPAT, SEPTIN2, CEP290, USP34, PYGO1,
APC, CLTC, ZNF106, EMSY, RANBP2, IQGAP1, CAMSAP2, SLC39A10, KIDINS220, BAZ1B, LNPEP, AKAP10, MAML2, ACAP2, IGF2BP3, PCNX4, ARPP19, SLC71A1, DIAPH3, SLMAP, TEAD1, SCRN1, MAP4K5, RPGRIP1L, GNPDA2,
FAR1, AP2B1, TBL1XR1, WDR47, G2E3, DDX20, MSANTD4, RASA1, SMARCAD1, ATM, QSER1, SLK, EXOC6B, ZBTB38, SPART, NAP1L1, RABGAP1, PTPN14, AP3B1, PTP4A2, SPIN1, PTBP3, AQR, PTPN11, KATNAL1,
RGS17, SKIC3, KDM5B, CAPZA1, ZNF678, HNRNPC, ARFGEF1, USP33, MGA, NRAS, SBNO1, SINHCAF, BTBD7, VANGL1, PHTF2, CBX5, MTPN, TRIM33, AKAP11, EIF4G3, ZC3HAV1L, NSD1, NCOA3, DHX36, VEZT,
RYK, VIRMA, CDYL, HAUS6, GTF3C4, TMED8, PRDM5, EPRS1, ZNF518B, SMC3, APAF1, BMPR1A, RAB23, PLEKHA8, ZNF292, ASCC3, LCA5, PREPL, WDFY1, XPO4, USP47, ZDBF2, CKAP5, ANKRD13C, HNRNPR,
DCP2, APPL1, AGTPBP1, BOD1L1, ZNF207, DIS3, NUP205, OSBPL8, SWAP70, BTBD1, ZNF714, U2SURP, WDR41, RO60, BCAT1, SLFN12, DHX15, DDX50, SLC38A1, ATP2C1, EXOC4, PHF20, DZIP3, SACS, C18orf54,
CEP170, DHX40, RECQL, CNOT1, ZBTB34, COPB2, COPB1, THAP12, DYNC1I2, GSK3B, SPECC1, TRPC1, RASSF8, ATP7A, SLC71A2, GLS, ICE1, EXOC5, CORO1C, CIP2A, CEP128, NCKAP1, DYNC1H1, CENPI, RBBP4,
FUBP1, PIK3C3, PFN2, USP1, KPNA4, SCAF11, NAA15, CEP85L, USP25, CACUL1, CHML, XPO1, RNF169, POLR2B, RBM27, ASAP1, DENND4C, C4orf46, RAB3GAP2, KIF20B, TMEM237, ARHGAP21, EIF3EP1, EXOC1, MFN1,
TTF2, CEP350, IPO7, KIAA0753, RIF1, PDS5A, RAB3GAP1, ACTR2, RANBP17, MSH6, WDR35, MFAP3, EIF4B, SAMD8, RALGAPB, SOCS4, IRAK1BP1, RAD18, FANCB, TPR, DHX9, MTMR9, CLIC4, RBMS2, MAP1B,
KLHL9, USP9X, RALGAPA1P1, PHACTR2, BBS7, BARD1, CNOT6, MRE11, PDCL, TMEM67, SUPT16H, TLN1, WAC, ARB2A, NUP58, GNB4, MTHFD2, FXR1, CDK6, CPSF6, BEND6, SMC4, PRPF40A, RP11-317B17.4, CEP192
